Organism: Homo sapiens
Source: ChEA3 tissue library, liver
Content: genes co-expressed with the factor in samples of this tissue

Co-expressed genes (300):
IFIT3 IFIT1 USP18 RIGI MX1 IFIT2 HERC6 HERC5 IFIH1 DDX60L CMPK2 OASL IFIT5 HELZ2 OAS1 RSAD2 OAS3 TNFSF10 OAS2 EPSTI1 ZNFX1 PARP9 DTX3L DDX60 UBE2L6
DHX58 CXCL11 RTP4 SMTNL1 ISG15 IFI44 CXCL10 TRIM25 TRIM14 IFI35 STAT2 PARP12 EIF2AK2 TDRD7 APOL6 IFI44L XAF1 GBP4 RBM43 CCL8 IRF9 CMTR1 SAMD9L PARP14 TLR3
APOL3 STAT1 IRF7 TRIM21 TRIM22 ETV7 LAMP3 MYD88 MX2 TRIM69 SAMHD1 BTN3A3 TRANK1 CNP IFNLR1 SYT4 PLEKHA4 ESPNL GBP1 HTR1A RP4-641G12.3 TAP2 UBA7 RP11-125O5.2 PNPT1
SAMD9 CTD-2521M24.13 CD274 KIF19 DDO TRIM5 STIMATE ANGPTL3 NBPF13P ALMS1P1 SLC25A28 ATP12A SLC15A3 ABCG8 GBP3 NUGGC BTN3A1 IFI6 PCDH20 SHFL SLC6A12 SUOX BST2 CTSO TPT1P10
ENPEP RNASE13 CAMKK2 SP110 STIMATE-MUSTN1 ABAT DCAF11 NLRC5 PI4K2B AC079767.3 RP11-407N17.3 ENTPD5 CYB5AP4 GALM GLYATL1 ALDH6A1 GPRASP2 URAD LRRC3 AC005336.4 IGHV1-69 FAM149A PLSCR1 PHF11 ALDH4A1
ST6GAL1 ACP2 SLC10A1 PATL1 AC006466.5 FETUB SERPINA6 KRT222 CNDP2 MYORG CYP2J2 NMI ACOX2 DHTKD1 AGMAT APOL1 RP11-340I6.5 MAOB TMEM215 XDH PHAF1 SORD SLC25A13 CASP7 OGFR
TDO2 ZCCHC2 LAP3 UGT3A1 ALDH5A1 MOGAT2 CFB RP11-795A2.2 CES1P2 C1R TMT1AP1 FAH GRAMD1C ALDH3A2 TAP1 GC CYP1A2 SLC16A2 ACADSB GBA3 UROC1 C1S ORMDL3 MAT1A ADAR
HSD17B6 GBP7 GATM C8A GSTA10P GNE XXBAC-BPG116M5.17 TTC38 RP11-552J9.6 EPHX2 GNAO1 ADH6 C1orf115 DGLUCY PLA1A ABCG5 NUB1 HIBADH SLC31A1 RP1-152L7.5 LAG3 ZNF684 TRIM66 SERPIND1 CYP4F2
CHDH NDRG2 C4BPA TPT1P11 RIPK1 PLAAT4 CFI AGXT2 PCK2 ALDH8A1 PNPO NADK2 GJB2 CXCL9 FOLH1 AL137860.1 ANKRD20A10P ACAD11 SARDH ETFDH FMO3 TACO1 C1RL TMEM176B IVD
TGM7 TRIM26 CYP4V2 SCP2 SHMT1 PTPRO PPM1K CYP27A1 CYP4F3 KLKB1 CGNL1 C2orf72 DECR1 AGMO ABTB2 TOR1AIP1 RP11-655B23.1 MMUT SLCO2B1 TMT1A TEF ADH1B SCGB2B2 AFM RP11-810H18.1
DBH PLA2G12B TRIM38 CPB2 PCP4L1 FTOP1 SLCO1B1 ASGR1 HMGN2P39 MCCC2 DIO1 RP5-966M1.6 HFE C3 GHR KRT16P3 SLC7A9 SIGLEC1 PPFIBP2 SLC46A3 UPB1 HNF4A NR1H4 RP6-149D17.1 DMGDH
RP11-231C14.5 OSBPL9P3 ACSM5 ITIH1 ADH1A MSRA OGDHL ACOD1 MASP1 STARD5 TCEA3 PCTP SLCO1B3 PRKAB2 RNF130 GLYAT GSTA1 RDH16 AZGP1P1 BDH1 PLEKHG7 FCN2 PEG10 CDO1 TAFA4

Transcription factor: BATF2 (basic leucine zipper ATF-like transcription factor 2)
